LILRB5 (Homo sapiens): relations recorded in curated interaction databases

LILRB5 interacts with CREB3 (IntAct/BioGRID) [PMID 21516116].